Organism: Homo sapiens
Source: DSigDB
Evidence: kinase inhibitor profiling, GSK panel

Targets (3):
- KIT (KIT proto-oncogene, receptor tyrosine kinase): 4.14% of control activity at 1uM; 9.65% of control activity at 1uM
- FLT3 (fms related receptor tyrosine kinase 3): 10.56% of control activity at 1uM
- PDGFRA (platelet derived growth factor receptor alpha): 5.6% of control activity at 1uM

Compound: GW575533A
